plasma membrane protein complex
Homo sapiens, miEAA, miRPathDB GO Cellular component mature

microRNAs (5):
hsa-miR-1-3p, hsa-miR-126-3p, hsa-miR-133a-3p, hsa-miR-148a-3p, hsa-miR-34a-5p
